GO term: Rho-activating G protein-coupled receptor signaling pathway
Species: Macaca mulatta
Database: Gene Ontology annotations
Description: A G protein-coupled receptor signaling pathway in which the signal is transmitted via the activation of Rho activity. Rho is a family of small (~21 kDa) signaling G proteins that include RhoA, Cdc42, and Rac1.
Identifier: GO:0160221
Parent terms: is a G protein-coupled receptor signaling pathway
Aspect: biological process
Evidence codes: IEA electronic annotation; ISS sequence or structural similarity

Genes annotated directly (1):
- ADGRG1 (adhesion G protein-coupled receptor G1): involved in, IEA; ISS

Genes annotated directly: involved in, IEA (6):
- ADGRL3 (adhesion G protein-coupled receptor L3)
- ARHGEF1 (Rho guanine nucleotide exchange factor 1)
- ARHGEF12 (Rho guanine nucleotide exchange factor 12)
- GNA12 (G protein subunit alpha 12)
- GNA13 (G protein subunit alpha 13)
- P2RY8 (P2Y receptor family member 8)
